# PDHK4/PDK4

Organism: Homo sapiens
Source: PTMsigDB
Category: kinase substrate sites curated by PhosphoSitePlus

Substrates and sites (2):
- PDHA1 (pyruvate dehydrogenase E1 subunit alpha 1): S300; S293; S232
- PDHA2 (pyruvate dehydrogenase E1 subunit alpha 2): S298; S291
